Gene set: AMO-1
Species: Homo sapiens
Database: Harmonizome dataset COSMIC Cell Line Gene Mutation Profiles
Description: cell line derived from haematopoietic_and_lymphoid_tissue (Cancer Cell Line Encyclopedia)
Set type: cell line
Association: gene-cell line associations by mutation of gene in cell line
Measurement: gene mutation by data aggregation

Genes (756):
A2M, A2ML1, AADACL2, AASS, ABCA2, ABCA4, ABCA5, ABCB5, ABCC11, ABCC3, ABCF2, ABCG2, ACE, ACLY, ACSS3, ADAM2, ADAM33, ADAMTS1, ADAMTS2, ADARB2, ADGRA1, ADH6, ADRA1B, ADRA2A, AGAP6,
AIRE, AKAP9, AKR1B15, AKR1D1, ALG1, ALG9, ALKBH2, ALKBH5, ALOX12B, AMIGO2, AMPD1, AMT, ANGPTL5, ANKK1, ANKMY2, ANKRD13C, ANKRD24, AOX1, AP3B2, AP5Z1, APBA2, API5, APOB, AQP5, AQR,
ARAF, ARHGAP24, ARHGAP8, ARHGEF12, ARHGEF38, ARL14, ARL9, ARMC10, ARSA, ART4, ASB17, ASPH, ASPM, ASPSCR1, ATG12, ATL2, ATM, ATP11C, ATP13A1, ATP13A5, ATP1A2, ATP23, ATP2C2, ATRN, AURKA,
AUTS2, BACH2, BAZ1B, BBS2, BCAS1, BCKDHA, BCL11A, BCL9L, BCOR, BGLAP, BIN3, BIRC6, BLTP1, BLTP2, BMP2, BMP4, BMP7, BRD9, BRICD5, BSND, BSPRY, BTNL3, C1QTNF9B, C4BPB, CACNA1B,
CACNA1C, CACNA1E, CAMSAP1, CAMTA1, CAPN11, CAPNS1, CAPZA3, CCBE1, CCDC110, CCDC144A, CCDC144CP, CCDC160, CCDC60, CCDC88C, CCIN, CD1E, CD274, CD34, CD83, CDC42BPB, CDC42EP1, CEACAM5, CELSR3, CENPE, CEP152,
CEP192, CEP97, CFAP263, CFAP65, CFH, CHD3, CHIT1, CHMP7, CHRND, CIDEA, CLK1, CLP1, CMYA5, CNTN1, CNTN5, CNTNAP4, COG7, COL11A1, COL18A1-AS1, COL22A1, COL27A1, COL28A1, COL4A1, COL4A3, COL5A1,
COPS4, CPAP, CPSF3, CPSF7, CR2, CRYGA, CSK, CSMD3, CTBP2, CTDSPL2, CTH, CTSW, CTTNBP2, CTU2, CUL5, CWH43, CYB5R3, CYBB, CYLC1, CYP1A1, CYP21A2, CYP2A7, CYP2A7P1, CYP2C19, CYP2J2,
CYP4X1, DDX1, DDX12P, DEFB117, DENND2C, DEPTOR, DGKA, DHX32, DHX9, DIPK1B, DLC1, DLK1, DNAH10, DNAH11, DNAI7, DNAJC27, DNAJC6, DNMT3L, DOCK1, DOCK10, DOCK2, DOK1, DPP3, DPY19L2, DSC3,
DSG1, DSG4, DST, DUOX1, DUSP11, DUSP18, DUSP2, DUSP26, DYNC2I2, DYSF, DZIP1, EBNA1BP2, ECHDC3, EGFR, EHBP1L1, EHD2, EIF3H, EIF3M, ELAVL1, ELOA3P, ELP3, EML2, EML6, ENSA, EOMES,
EPHB2, EPPK1, EPX, ERAP1, ERCC6L2, ESF1, ETS2, EVA1B, EVC, EXTL3, EYA4, FAM111B, FAM114A1, FAN1, FAP, FASN, FAT3, FAT4, FBLN1, FBN2, FBXO25, FBXO28, FCGR1A, FDXACB1, FGD2,
FGD5, FGF3, FGL1, FILIP1, FLNB, FLNC, FNBP1, FOXF2, FOXJ2, FRG2C, FRMPD1, FSCN2, FUT3, GALNT11, GALNT2, GAPDH, GET1, GFI1, GGA1, GIMAP5, GLB1L, GLI2, GNB5, GNG8, GOLGA6L2,
GPC6, GPR157, GRIK2, GRM7, GSDMC, GSDME, GSR, GUCY2C, H2BC12, H3C1, H3C2, H3C4, HEATR1, HECW2, HELZ2, HEPACAM2, HHIP, HIGD1A, HIVEP1, HIVEP2, HLA-A, HLA-C, HMCN1, HMX2, HNRNPM,
HRNR, HS6ST1, HSPG2, HTR2A, HTR2B, HTR3B, HYDIN, IER5L, IFNGR1, IGSF11, IL31RA, IL4R, IMMT, INF2, INPP5D, INSRR, IPO5, IQSEC1, IQSEC2, IRX6, ISYNA1, ITFG1, ITIH2, ITLN2, ITPR2,
ITPRID1, JPH3, KAT14, KCNA5, KCNH6, KCNQ2, KCNS3, KCTD18, KCTD2, KDM1A, KDM4A, KIAA0319, KIAA0513, KIAA1671, KIF1A, KIF21B, KIF26A, KIF9, KIR3DL1, KL, KLHDC8B, KLK13, KRAS, KRT32, KRT37,
KRT79, KRTAP1-1, KRTAP10-4, KRTAP26-1, L3MBTL4, LAMA3, LAMC2, LELP1, LIAS, LIG1, LILRA1, LINGO1, LIPA, LIPE, LMAN2, LMF2, LOXHD1, LRIG3, LRP1B, LRP6, LRRC37A2, LRRC43, LRRFIP1, LRWD1, LTN1,
MACC1, MACF1, MAGI2, MAP2K2, MAP3K20, MAP4K3, MAPK6, MCTP2, MED1, MED13, MEMO1, METTL18, MGAM, MIB1, MICALL1, MIEF1, MIGA2, MINK1, MKNK1, MKRN3, MKS1, MLC1, MLLT10, MMP20, MMP28,
MOCOS, MOGAT1, MOV10L1, MPDZ, MPP7, MRTFA, MTIF3, MUC12, MUC16, MUC17, MUC20, MUC4, MUCL3, MYADM, MYH2, MYH3, MYH7B, MYO10, MYO1B, MYOCD, MYRIP, NAALADL2, NANOS2, NAT10, NAV1,
NAV3, NBEA, NBPF10, NCKAP5, NCLN, NDST4, NDUFA12, NDUFA9, NDUFS5, NEDD9, NEIL3, NFATC3, NIPAL3, NNT, NOBOX, NOSTRIN, NPR2, NR5A2, NRXN1, NSMCE2, NTNG2, NUP160, NXN, NXPE2, OBSL1,
ODAM, ODC1, OGFR, OR10H3, OR2AG1, OR2F1, OR2T1, OR4C15, OR4M1, OR4S1, OR51A4, OR51B6, OR52H1, OR52K2, OR5D18, OR8J1, OTOP3, OTUD7B, OTX2, OXTR, P2RX6, P3H1, PAFAH1B1, PAIP2B, PALD1,
PAPPA, PATJ, PCDH10, PCDH20, PCDHA11, PCDHAC2, PCDHB11, PCDHB15, PCDHB6, PCDHGB6, PCDHGB7, PCLO, PCNP, PCSK6, PDE4DIP, PDYN, PDZD2, PDZRN4, PHC1, PI4KA, PIGQ, PIH1D2, PIK3C2G, PITX2, PKD1,
PKD1L3, PKD2L1, PKP1, PLA2G4E, PLCB2, PLEKHG4, PLEKHM1, PLXNA4, PLXNB2, PNLDC1, PNLIPRP1, POLA2, POLI, POR, POU4F1, POU5F1B, PPME1, PPP1R9A, PPP6C, PRB1, PRDM10, PRKACG, PRPH, PRR5-ARHGAP8, PRSS16,
PRX, PSKH1, PSME1, PTCD3, PTPN21, PTPRH, PUM2, PXDNL, QSER1, RAB11FIP1, RAB11FIP5, RAD51AP2, RADIL, RALGAPB, RANBP3, RASEF, RAVER2, RBBP6, RBM12, RBM26, RBMS3, RBMXL3, RBPMS, RC3H2, RECQL5,
RFTN1, RGS17, RGS3, RGS9, RHOB, RIMS1, RLBP1, RMND1, RNF149, ROS1, RPGRIP1, RRP12, RS1, RSPH10B, RTN4, RYR1, RYR3, SACK1F, SACS, SAMD4B, SARS1, SCN3A, SCN4A, SEC14L5, SELENBP1,
SELENOP, SEM1, SEMA3G, SEMA5B, SGCB, SGCD, SH2B3, SHC4, SIGLEC10, SIGLEC12, SIGLEC5, SIK3, SLC17A3, SLC17A4, SLC17A7, SLC17A9, SLC20A1, SLC25A41, SLC26A10P, SLC29A3, SLC34A1, SLC34A2, SLC35E4, SLC35F1, SLC39A2,
SLC45A4, SLC8A1, SLCO1A2, SLCO3A1, SLF1, SLITRK2, SMAD5, SMPD1, SNAI3, SNIP1, SNRNP200, SNX29P1, SNX29P2, SNX7, SPATA16, SPATA21, SPDYE4, SPEF2, SPEN, SPINK5, SRPK2, SRRM3, SSBP2, SSTR4, ST6GAL1,
STAB2, STAT3, STAT6, STRADA, STT3B, STXBP1, STXBP4, SUGP1, SUOX, SUSD2, SYF2, SYNE2, SYNJ2BP, SYT10, SYT15, SZT2, TAF15, TAF8, TANC2, TAOK3, TAP1, TAS1R2, TAS2R20, TAS2R38, TAS2R60,
TBATA, TBX18, TCHH, TDRD1, TEAD3, TEKTL1, TET2, TEX11, TEX14, TGFBRAP1, THBS1, THOC5, THRA, THSD7A, TIMELESS, TJP1, TK2, TMC7, TMEM204, TMPRSS5, TMT1A, TNC, TNFRSF18, TNIK, TNKS2,
TNNT3, TNXB, TONSL, TPPP, TRAF3, TRAPPC6A, TRAPPC8, TREH, TRIM28, TRIM37, TRIM60, TRIM9, TRIOBP, TRPC5, TSPAN12, TTBK2, TTC6, TTF1, TTLL4, TUT4, UBE2J2, UBN1, UBOX5, UBR4, UBTF,
UBXN1, UGGT1, UGT1A7, UGT2B15, UNC13D, URGCP, USP1, USP28, UTP18, VPS39, VPS8, VWA2, WDR11, WDR41, WDR90, WDSUB1, WFDC3, WNT2, WWOX, YBX1, YIPF7, YME1L1, ZBTB40, ZC3H12C, ZC3H12D,
ZC3H4, ZC4H2, ZDHHC2, ZFHX4, ZFP3, ZIM3, ZNF107, ZNF117, ZNF140, ZNF155, ZNF23, ZNF384, ZNF396, ZNF417, ZNF442, ZNF470, ZNF492, ZNF507, ZNF527, ZNF585B, ZNF594, ZNF598, ZNF620, ZNF747, ZNF76,
ZNF788P, ZNF839, ZNF84, ZNF844, ZNF862, ZZZ3
